Cocaine
Homo sapiens, Harmonizome dataset CTD Gene-Chemical Interactions

A tropane alkaloid obtained from leaves of the South American shrub Erythroxylon coca. (Chemical Entities of Biological Interest Ontology, CHEBI_27958)

Link: http://ctdbase.org/detail.go?type=chem&acc=D003042
Set type: chemical
Association: gene-chemical associations by manual literature curation
Measurement: association by literature curation

Genes (251):
ELANE, GSK3B, SLC6A2, SYT13, DSP, NOS3, IL10, NCF1, JUND, CD81, COL21A1, EDN1, HOMER2, HTR1A, CASP2, PCDH8, GH1, CASP9, GRIN1, PRDX2, GJD2, SLC1A2, DRD1, CXCL10, GRM2,
NPPA, CNR1, PITX3, CYP1A1, MAPK1, PPFIA3, AKT1, AANAT, HTR2C, SLC7A11, MECP2, SYT7, EIF2AK3, CES2, SCG2, CES1, BCHE, CHRNB2, GSTO1, GABRA1, IL2, OPRM1, GFAP, GRIN2B, MIR132,
IL6, MAOB, PTK2B, DPYSL2, MAPK14, MAOA, PEBP1, FOSL2, RASGRF1, CYBB, CRP, CASP8, SIGMAR1, ICE2, GABRB3, CKB, CCN2, PER3, NR4A2, ADRB1, SELP, ARPP19, CAT, OPRK1, CYCS,
CHRNA5, CCKBR, TKT, PGR, IL4, CCSER1, SYN3, RPS6KA3, CXCL8, EHMT2, CYP2J2, DRD3, CREB1, SLC18A2, PLCG1, JUN, NOS1, ATP9B, ARC, APCS, HTR4, HSPA5, XDH, IFNG, PER2,
MME, RAC1, DRD2, GRIA3, PRDX5, NTS, CYP2C8, PDIA3, GRIK5, NCF2, NDUFA10, CRH, BAX, CDK5, PPBP, LRRC7, CAMK2A, OXTR, ILK, GRIN3B, DNMT3B, CCL2, ATP5F1B, GABRB2, ADORA1,
BDNF, HOMER1, FAHD2A, GRIA2, NDUFS2, AGO2, PRKACA, GRIK2, MMP9, MAP2K1, JUNB, SLC6A4, PER1, ALDH2, GRIA4, ENO2, SNCA, ATP5F1A, GRIK3, DUSP1, GABBR2, NFKBIA, MIR212, MAPK3, MANEA,
PF4, PVALB, KLHL5, FOS, CHRNA3, CDK5R1, HTR1B, SLC17A8, SP1, ARPP21, TNNI3, GPSM1, ERN1, MBP, ITGB3, MPO, NPAS2, CASP3, RPS6KA5, TNF, CYP2C9, GRIN2A, REL, PRTN3, DNAH8,
ITGB1, HDAC5, NGF, IL2RA, TENM3, NR3C1, RAF1, SYN2, GRIA1, MAPK8, HSPD1, POMC, SLC6A3, EGR1, SYN1, CSPG5, RELA, NEO1, PRL, TH, SRC, NACC1, NME2, PRKCA, FOSB,
NPPC, ACO2, MBD1, PRKCE, CAMK4, GRIP1, GJB1, ADRA1B, HTR2A, VWF, PDYN, GAL, GRM3, TYK2, GNAO1, HCRTR2, GRM5, CCR5, EDNRA, NEFH, CXCR4, DLG4, CHRNA4, GRIN3A, OPRD1,
GABRG2, GRIK1, HTR6, S100B, RECK, DRP2, FADD, CKM, DBH, MAP2K2, CRHR1, BCL2, NCF4, CCL3, GAD1, NPTX2, PPP1R1B, CYBA, EPHB1, CRTC1, SPTAN1, PARP1, NTRK2, INS, RPS6KA1,
HDC
